Organism: Caenorhabditis elegans
Source: WormEnrichr library GO Biological Process 2018
Set type: genes annotated to a Gene Ontology biological process

Genes (17):
C48D1.1, C50F2.1, dss-1, F44E5.2, gadr-2, gadr-3, gadr-4, gadr-5, gadr-6, K05C4.9, pink-1, Y39A1A.17, Y55F3C.9, Y9C9A.13, zeel-1, zer-1, zyg-11

Set: regulation of protein ubiquitination (GO:0031396)
